# adenosylmethionine decarboxylase activity

Organism: Homo sapiens
Source: Gene Ontology annotations
Aspect: molecular function
Evidence codes: EXP inferred from experiment; IBA biological aspect of ancestor; IDA direct assay; IEA electronic annotation; TAS traceable author statement

Catalysis of the reaction: S-adenosyl-L-methionine + H+ = S-adenosylmethioninamine + CO2.

Genes annotated directly (1):
- AMD1 (adenosylmethionine decarboxylase 1): enables, EXP PMID:10029540; EXP PMID:10574985; IDA PMID:11583147; TAS PMID:1917972; 5 more

Identifier: GO:0004014
Synonyms: adenosyl methionine decarboxylase activity
Parent terms: is a carboxy-lyase activity
